Organism: Rattus norvegicus
Source: Alliance of Genome Resources disease annotations
Evidence codes: IEA electronic annotation

Associated genes (1):
- Gdap1 (ganglioside-induced differentiation-associated-protein 1): implicated via orthology, IEA based on GDAP1 (Hsa)

Disease: Charcot-Marie-Tooth disease recessive intermediate A
A Charcot-Marie-Tooth disease intermediate type that has material basis in homozygous mutation in the GDAP1 gene on chromosome 8q21.
Identifier: DOID:0110201
Synonyms: autosomal recessive intermediate Charcot-Marie-Tooth disease type A; Charcot-Marie-Tooth neuropathy, recessive intermediate A; CMTRIA; RI-CMTA
Parent terms: is a Charcot-Marie-Tooth disease intermediate type; is a autosomal recessive disease
